Organism: Homo sapiens
Source: Enrichr library GTEx Tissues V8 2023
Set type: genes expressed above or below average in a tissue or tissue sample
Resource: https://gtexportal.org/home/

Up-regulated or higher (100):
- ANKRD40 (ankyrin repeat domain 40)
- DBNDD2 (dysbindin domain containing 2)
- OC90 (otoconin 90)
- CLDND1 (claudin domain containing 1)
- HIPK2 (homeodomain interacting protein kinase 2)
- TP53INP2 (tumor protein p53 inducible nuclear protein 2)
- CCDC163 (CCDC163 homolog)
- LHPP (phospholysine phosphohistidine inorganic pyrophosphate phosphatase)
- TMEM229A (transmembrane protein 229A)
- TMEM144 (transmembrane protein 144)
- SLAIN1 (SLAIN family member 1)
- FOXB1 (forkhead box B1)
- ENHO (energy homeostasis associated)
- CLEC19A (C-type lectin domain containing 19A)
- FGF1 (fibroblast growth factor 1)
- LUZP2 (leucine zipper protein 2)
- CARNS1 (carnosine synthase 1)
- KCNE5 (potassium voltage-gated channel subfamily E regulatory subunit 5)
- SLC15A5 (solute carrier family 15 member 5)
- PAQR6 (progestin and adipoQ receptor family member 6)
- PAIP2B (poly(A) binding protein interacting protein 2B)
- CNP (2',3'-cyclic nucleotide 3' phosphodiesterase)
- ERMN (ermin)
- FEZ1 (fasciculation and elongation protein zeta 1)
- RET (ret proto-oncogene)
- KLHL1 (kelch like family member 1)
- SPX (spexin hormone)
- DBX2 (developing brain homeobox 2)
- MTURN (maturin, neural progenitor differentiation regulator homolog)
- MBP (myelin basic protein)
- TMEM278 (transmembrane protein 278)
- CDK18 (cyclin dependent kinase 18)
- KCNJ10 (potassium inwardly rectifying channel subfamily J member 10)
- HAPLN2 (hyaluronan and proteoglycan link protein 2)
- KLHL32 (kelch like family member 32)
- SHTN1 (shootin 1)
- DOHH (deoxyhypusine hydroxylase)
- TSC22D4 (TSC22 domain family member 4)
- GCSH (glycine cleavage system protein H)
- LRRC55 (leucine rich repeat containing 55)
- PRR18 (proline rich 18)
- NIPA1 (NIPA magnesium transporter 1)
- PSRC1 (proline and serine rich coiled-coil 1)
- FAM181B (family with sequence similarity 181 member B)
- GLRA1 (glycine receptor alpha 1)
- PMP2 (peripheral myelin protein 2)
- SLC5A11 (solute carrier family 5 member 11)
- RND2 (Rho family GTPase 2)
- CA14 (carbonic anhydrase 14)
- GFAP (glial fibrillary acidic protein)
- PKP4 (plakophilin 4)
- CERS1 (ceramide synthase 1)
- OLIG1 (oligodendrocyte transcription factor 1)
- QDPR (quinoid dihydropteridine reductase)
- MAG (myelin associated glycoprotein)
- CNTNAP4 (contactin associated protein family member 4)
- PEX5L (peroxisomal biogenesis factor 5 like)
- RFTN2 (raftlin family member 2)
- KIF6 (kinesin family member 6)
- TMEM255A (transmembrane protein 255A)
- DNER (delta/notch like EGF repeat containing)
- BAALC (BAALC binder of MAP3K1 and KLF4)
- KCNJ6 (potassium inwardly rectifying channel subfamily J member 6)
- PIP4K2A (phosphatidylinositol-5-phosphate 4-kinase type 2 alpha)
- LACC1 (laccase domain multifunctional purine nucleosidase 1)
- GPR62 (G protein-coupled receptor 62)
- BCAS1 (brain enriched myelin associated protein 1)
- NKX6-2 (NK6 homeobox 2)
- SLC18A2 (solute carrier family 18 member A2)
- SLC6A3 (solute carrier family 6 member 3)
- SLC10A4 (solute carrier family 10 member 4)
- CTNNA3 (catenin alpha 3)
- COL9A2 (collagen type IX alpha 2 chain)
- KCNG4 (potassium voltage-gated channel modifier subfamily G member 4)
- CHRNB3 (cholinergic receptor nicotinic beta 3 subunit)
- RPE65 (retinoid isomerohydrolase RPE65)
- TRIM41 (tripartite motif containing 41)
- C1orf122 (chromosome 1 open reading frame 122)
- SLCO1A2 (solute carrier organic anion transporter family member 1A2)
- ROM1 (retinal outer segment membrane protein 1)
- CNTN2 (contactin 2)
- ADARB2 (adenosine deaminase RNA specific B2 (inactive))
- ITPKB (inositol-trisphosphate 3-kinase B)
- PAAF1 (proteasomal ATPase associated factor 1)
- MOG (myelin oligodendrocyte glycoprotein)
- SPOCK3 (SPARC (osteonectin), cwcv and kazal like domains proteoglycan 3)
- MOBP (myelin associated oligodendrocyte basic protein)
- OLIG2 (oligodendrocyte transcription factor 2)
- TRIL (TLR4 interactor with leucine rich repeats)
- CHST6 (carbohydrate sulfotransferase 6)
- SLC6A11 (solute carrier family 6 member 11)
- NTSR2 (neurotensin receptor 2)
- TMEM235 (transmembrane protein 235)
- PLEKHB1 (pleckstrin homology domain containing B1)
- S100B (S100 calcium binding protein B)
- C10orf90 (chromosome 10 open reading frame 90)
- CCDC160 (coiled-coil domain containing 160)
- CNDP1 (carnosine dipeptidase 1)
- PIRT (phosphoinositide interacting regulator of transient receptor potential channels)
- SYNJ2 (synaptojanin 2)

Set: Brain - Substantia Nigra Male 60-69
